GO term: DNA catabolic process
Species: Rattus norvegicus
Database: Gene Ontology annotations
Description: The cellular DNA metabolic process resulting in the breakdown of DNA, deoxyribonucleic acid, one of the two main types of nucleic acid, consisting of a long unbranched macromolecule formed from one or two strands of linked deoxyribonucleotides, the 3'-phosphate group of each constituent deoxyribonucleotide being joined in 3',5'-phosphodiester linkage to the 5'-hydroxyl group of the deoxyribose moiety of the next one.
Identifier: GO:0006308
Synonyms: DNA breakdown; DNA catabolism; DNA degradation
Parent terms: is a DNA metabolic process; is a nucleic acid catabolic process
Child terms with annotated genes: apoptotic DNA fragmentation (12); mitochondrial DNA catabolic process (1)
Aspect: biological process
Evidence codes: IBA biological aspect of ancestor; IEA electronic annotation; ISO sequence orthology; ISS sequence or structural similarity

Genes annotated directly (15):
- Dnase1 (deoxyribonuclease 1): involved in, IEA; IBA; ISO; ISS PMID:29191910
- Dnase1l1 (deoxyribonuclease 1-like 1): involved in, IEA; IBA
- Dnase1l2 (deoxyribonuclease 1 like 2): acts upstream of or within, ISO | involved in, IEA; IBA
- Dnase1l3 (deoxyribonuclease 1L3): involved in, IEA; ISO; ISS PMID:29191910
- Dnase2 (deoxyribonuclease 2, lysosomal): acts upstream of or within, ISO | involved in, IEA; ISO
- Endog (endonuclease G): involved in, IEA
- Fbh1 (F-box DNA helicase 1): acts upstream of or within, ISO
- Isg20 (interferon stimulated exonuclease gene 20): involved in, IEA; ISO
- Mus81 (MUS81 structure-specific endonuclease subunit): acts upstream of or within, ISO | involved in, IEA
- Nme1 (NME/NM23 nucleoside diphosphate kinase 1): involved in, ISS; ISO
- Nme7 (NME/NM23 family member 7): involved in, ISS; ISO
- Nme8 (NME/NM23 family member 8): involved in, ISS; ISO
- Rexo4 (RNA exonuclease 4): involved in, IBA; IEA; ISO
- Trex1 (three prime repair exonuclease 1): acts upstream of or within, ISO | involved in, IBA
- Trex2 (three prime repair exonuclease 2): involved in, IBA

Genes annotated directly: involved in, ISO (4):
- Apex1 (apurinic/apyrimidinic endodeoxyribonuclease 1)
- Dffb (DNA fragmentation factor subunit beta)
- Nme5 (NME/NM23 family member 5)
- Setmar (SET and mariner transposase domain methyltransferase)

Further genes annotated to more specific terms (7):
Blvra Cck Dffa Dnase2b Exog Foxl2 Vps54
